microRNA set: Placenta
Species: Mus musculus
Database: miEAA, TransmiR Tissues precursor

microRNAs (463):
mmu-mir-669e, mmu-mir-6960, mmu-mir-26b, mmu-mir-6957, mmu-mir-5113, mmu-mir-669g, mmu-mir-6953, mmu-mir-6965, mmu-mir-6990, mmu-mir-669a-8, mmu-mir-331, mmu-mir-3062, mmu-mir-7665, mmu-mir-7067, mmu-mir-455, mmu-mir-466b-8, mmu-mir-876, mmu-mir-6979, mmu-mir-192, mmu-mir-7009, mmu-mir-12181, mmu-mir-6999, mmu-mir-466a, mmu-mir-7687, mmu-mir-669d,
mmu-mir-497b, mmu-mir-3099, mmu-mir-7008, mmu-mir-935, mmu-mir-6912, mmu-mir-297a-2, mmu-mir-721, mmu-mir-146b, mmu-mir-21a, mmu-mir-3065, mmu-mir-466b-3, mmu-mir-6374, mmu-mir-8107, mmu-mir-7215, mmu-mir-6385, mmu-mir-7661, mmu-mir-7033, mmu-mir-1982, mmu-mir-8090, mmu-mir-705, mmu-mir-6961, mmu-mir-1938, mmu-mir-3064, mmu-mir-7079, mmu-mir-7001,
mmu-mir-6939, mmu-mir-191, mmu-mir-7002, mmu-mir-669d-2, mmu-mir-1906-1, mmu-mir-669a-2, mmu-mir-694, mmu-mir-669o, mmu-mir-7006, mmu-mir-5620, mmu-mir-9-3, mmu-mir-5709, mmu-mir-669p-1, mmu-mir-291b, mmu-mir-190b, mmu-mir-185, mmu-mir-1190, mmu-mir-1192, mmu-mir-3086, mmu-mir-8093, mmu-mir-6927, mmu-mir-7022, mmu-mir-7118, mmu-mir-7044, mmu-mir-873a,
mmu-mir-7090, mmu-mir-3067, mmu-mir-1893, mmu-mir-6917, mmu-mir-7057, mmu-mir-147, mmu-mir-1983, mmu-mir-6966, mmu-mir-6541, mmu-mir-100, mmu-mir-5121, mmu-mir-669b, mmu-mir-6897, mmu-mir-669h, mmu-mir-12193, mmu-mir-1962, mmu-mir-669a-5, mmu-mir-7b, mmu-mir-292a, mmu-mir-5626, mmu-mir-5104b, mmu-mir-5135, mmu-mir-6352, mmu-mir-196a-1, mmu-mir-7047,
mmu-mir-7030, mmu-mir-30c-1, mmu-mir-297a-4, mmu-mir-681, mmu-mir-7674, mmu-mir-1892, mmu-mir-6898, mmu-mir-3087, mmu-mir-669a-12, mmu-mir-7034, mmu-mir-7029, mmu-mir-6769b, mmu-mir-467d, mmu-mir-669i, mmu-mir-12184, mmu-mir-6236, mmu-mir-3091, mmu-mir-6908, mmu-mir-466f-4, mmu-mir-27b, mmu-mir-22, mmu-mir-3077, mmu-mir-467e, mmu-mir-12191, mmu-mir-7657,
mmu-mir-6921, mmu-mir-8100, mmu-mir-212, mmu-mir-6958, mmu-mir-466f-2, mmu-mir-669a-6, mmu-mir-7647, mmu-mir-7066, mmu-mir-8116, mmu-mir-143, mmu-mir-449a, mmu-mir-7015, mmu-mir-6414, mmu-mir-7005, mmu-mir-701, mmu-mir-467a-10, mmu-mir-8114, mmu-mir-3098, mmu-mir-1931, mmu-mir-7119, mmu-mir-344i, mmu-mir-706, mmu-mir-3073b, mmu-mir-1936, mmu-mir-466b-7,
mmu-mir-669a-10, mmu-mir-6976, mmu-mir-126b, mmu-mir-7039, mmu-mir-501, mmu-mir-718, mmu-mir-7042, mmu-mir-449c, mmu-mir-7672, mmu-mir-8103, mmu-mir-6978, mmu-mir-6929, mmu-mir-702, mmu-mir-132, mmu-mir-466i, mmu-mir-3960, mmu-mir-3535, mmu-mir-669f, mmu-mir-1960, mmu-mir-6372, mmu-mir-5122, mmu-mir-6376, mmu-mir-466b-6, mmu-mir-92b, mmu-mir-7027,
mmu-mir-6546, mmu-mir-142b, mmu-mir-32, mmu-mir-7048, mmu-mir-466f-1, mmu-mir-152, mmu-mir-7004, mmu-mir-6941, mmu-mir-6968, mmu-mir-1904, mmu-mir-425, mmu-mir-374b, mmu-mir-467a-8, mmu-mir-30e, mmu-mir-12202, mmu-mir-5098, mmu-mir-3075, mmu-mir-124b, mmu-let-7e, mmu-mir-3102, mmu-mir-466b-2, mmu-mir-669a-11, mmu-mir-8098, mmu-mir-203b, mmu-mir-697,
mmu-mir-5103, mmu-mir-7019, mmu-mir-467a-2, mmu-mir-5132, mmu-mir-1981, mmu-mir-6967-2, mmu-mir-6377, mmu-mir-3084-1, mmu-mir-292b, mmu-mir-6345, mmu-mir-1968, mmu-mir-148b, mmu-mir-207, mmu-mir-330, mmu-mir-6945, mmu-mir-6516, mmu-mir-6995, mmu-mir-1894, mmu-mir-7084, mmu-mir-92a-1, mmu-mir-688, mmu-mir-129-1, mmu-mir-17, mmu-mir-18a, mmu-mir-297a-1,
mmu-mir-677, mmu-mir-7676-2, mmu-mir-6977, mmu-mir-290a, mmu-mir-3971, mmu-mir-762, mmu-mir-421, mmu-let-7a-2, mmu-mir-499, mmu-let-7i, mmu-mir-7062, mmu-mir-669a-7, mmu-mir-669j, mmu-mir-6993, mmu-mir-7223, mmu-mir-218-1, mmu-mir-139, mmu-mir-12178, mmu-mir-6944, mmu-mir-7055, mmu-mir-3106, mmu-mir-6925, mmu-mir-12200, mmu-mir-6951, mmu-mir-7231,
mmu-mir-467a-5, mmu-mir-8119, mmu-mir-7065, mmu-mir-8105, mmu-mir-1970c, mmu-mir-126a, mmu-mir-7652, mmu-mir-6963, mmu-mir-7016, mmu-mir-5621, mmu-mir-1199, mmu-mir-187, mmu-mir-466h, mmu-mir-6926, mmu-mir-467a-7, mmu-mir-3060, mmu-mir-297a-3, mmu-mir-1966, mmu-mir-592, mmu-mir-320, mmu-mir-7059, mmu-mir-203, mmu-mir-362, mmu-mir-2137, mmu-mir-7037,
mmu-mir-7660, mmu-mir-484, mmu-mir-7007, mmu-mir-1947, mmu-mir-7220, mmu-mir-6905, mmu-mir-674, mmu-mir-467b, mmu-mir-497a, mmu-mir-342, mmu-mir-290b, mmu-mir-6946, mmu-mir-6950, mmu-mir-3569, mmu-mir-125b-1, mmu-mir-466b-4, mmu-mir-669c, mmu-mir-301b, mmu-mir-3473c, mmu-mir-467a-6, mmu-mir-7020, mmu-mir-6924, mmu-mir-466d, mmu-mir-615, mmu-mir-7035,
mmu-mir-193a, mmu-mir-7243, mmu-mir-1932, mmu-mir-7053, mmu-mir-1963, mmu-mir-3082, mmu-mir-743a, mmu-mir-6991, mmu-mir-686, mmu-mir-466c-1, mmu-mir-188, mmu-mir-7653, mmu-mir-6403, mmu-mir-500, mmu-mir-128-1, mmu-mir-7023, mmu-mir-3083, mmu-mir-6959, mmu-mir-7650, mmu-mir-1942, mmu-mir-335, mmu-mir-7049, mmu-mir-1927, mmu-mir-26a-1, mmu-mir-6919,
mmu-mir-99b, mmu-mir-669p-2, mmu-mir-7025, mmu-mir-23b, mmu-mir-195a, mmu-mir-532, mmu-mir-6896, mmu-mir-7688, mmu-mir-6956, mmu-mir-466g, mmu-mir-8112, mmu-mir-183, mmu-mir-3089, mmu-mir-7235, mmu-mir-466n, mmu-mir-193b, mmu-mir-7046, mmu-mir-466b-1, mmu-mir-669k, mmu-mir-467a-4, mmu-mir-6405, mmu-mir-6967-1, mmu-mir-669a-1, mmu-mir-466b-5, mmu-mir-12192,
mmu-mir-7089, mmu-mir-6387, mmu-mir-6986, mmu-mir-293, mmu-mir-3471-1, mmu-mir-7092, mmu-mir-7012, mmu-mir-466l, mmu-mir-669a-3, mmu-mir-7026, mmu-mir-3473d, mmu-mir-7063, mmu-mir-6931, mmu-mir-129-2, mmu-mir-218-2, mmu-mir-3063, mmu-mir-182, mmu-mir-6923, mmu-mir-6930, mmu-mir-467a-1, mmu-mir-7212, mmu-mir-7678, mmu-mir-466o, mmu-mir-7682, mmu-mir-743b,
mmu-mir-297b, mmu-mir-28a, mmu-mir-1958, mmu-mir-6955, mmu-mir-1950, mmu-mir-125a, mmu-mir-672, mmu-mir-6998, mmu-mir-5623, mmu-mir-466e, mmu-mir-1198, mmu-mir-5100, mmu-mir-7041, mmu-mir-6906, mmu-mir-467c, mmu-mir-7011, mmu-mir-7032, mmu-mir-6538, mmu-mir-669a-4, mmu-mir-8111, mmu-mir-3094, mmu-mir-6391, mmu-mir-486b, mmu-mir-7003, mmu-mir-145a,
mmu-mir-770, mmu-mir-6371, mmu-mir-12180, mmu-mir-2861, mmu-mir-7666, mmu-mir-294, mmu-mir-19b-1, mmu-mir-6935, mmu-mir-760, mmu-mir-7226, mmu-mir-466p, mmu-mir-6353, mmu-mir-6409, mmu-mir-466c-2, mmu-mir-759, mmu-mir-6537, mmu-mir-7237, mmu-mir-466f-3, mmu-mir-692-1, mmu-mir-6997, mmu-mir-8109, mmu-mir-6936, mmu-mir-483, mmu-mir-709, mmu-mir-5618,
mmu-mir-194-2, mmu-mir-682, mmu-mir-7677, mmu-mir-101c, mmu-mir-375, mmu-mir-295, mmu-let-7g, mmu-mir-8099-1, mmu-mir-130b, mmu-mir-669m-2, mmu-mir-1928, mmu-mir-466c-3, mmu-mir-449b, mmu-mir-1668, mmu-mir-20a, mmu-mir-297c, mmu-mir-5112, mmu-mir-467a-3, mmu-mir-467a-9, mmu-mir-19a, mmu-mir-669a-9, mmu-mir-6539, mmu-mir-669l, mmu-mir-3473f, mmu-mir-5126,
mmu-mir-5627, mmu-mir-6907, mmu-mir-24-1, mmu-mir-291a, mmu-mir-6920, mmu-mir-96, mmu-mir-3074-2, mmu-mir-6940, mmu-mir-6964, mmu-mir-466m, mmu-mir-7028, mmu-mir-669m-1, mmu-mir-8104
